# CMP phosphorylation

Organism: Saccharomyces cerevisiae
Source: YeastCyc, ConsensusPathDB

Genes (2):
URA6, YNK1
